Organism: Homo sapiens
Source: Probes & Drugs

Targets (27):
- KDM4E (lysine demethylase 4E): biochemical pActivity 4.75
- NFE2L2 (NFE2 like bZIP transcription factor 2): biochemical pActivity 5.45
- PTPN22 (protein tyrosine phosphatase non-receptor type 22): biochemical pActivity 4.12
- TNNT2 (troponin T2, cardiac type): biochemical pActivity 5.94
- TNNI3 (troponin I3, cardiac type): biochemical pActivity 5.94
- AMPC: biochemical pActivity 4.3
- THRB (thyroid hormone receptor beta): biochemical pActivity 4.9
- FFP: biochemical pActivity 5.05
- GLF: biochemical pActivity 5.45
- BLM (BLM RecQ like helicase): biochemical pActivity 5.55
- MEN1 (menin 1): biochemical pActivity 4.55
- KMT2A (lysine methyltransferase 2A): biochemical pActivity 5.15
- FBXO3 (F-box protein 3): biochemical pActivity 5.47
- ALDOA (aldolase, fructose-bisphosphate A): biochemical pActivity 5.39
- POS-1: biochemical pActivity 5.11
- GLA (galactosidase alpha): biochemical pActivity 4.4
- TNNC1 (troponin C1, slow skeletal and cardiac type): biochemical pActivity 5.94
- MAPT (microtubule associated protein tau): biochemical pActivity 5.88
- KEAP1 (kelch like ECH associated protein 1): biochemical pActivity 5.45
- TGR: biochemical pActivity 5.0
- REL1: biochemical pActivity 5.56
- MEX-5: biochemical pActivity 5.78
- USP2 (ubiquitin specific peptidase 2): biochemical pActivity 5.0
- GLMU: biochemical pActivity 4.85
- RECQL (RecQ like helicase): biochemical pActivity 5.1
- TDP1 (tyrosyl-DNA phosphodiesterase 1): biochemical pActivity 6.1
- PKM (pyruvate kinase M1/2): biochemical pActivity 6.0

Compound: PD148424
